# nasal cavity cancer

Organism: Homo sapiens
Source: Rat Genome Database disease ontology annotations
Evidence codes: IAGP association of genotype and phenotype

A respiratory system cancer that is located in the nasal cavity.

Genes annotated directly (2):
- SOX2 (SRY-box transcription factor 2): IAGP PMID:23544055
- TP53 (tumor protein p53): IAGP PMID:19950227

Further genes annotated to more specific terms (13):
GPX3 CFLAR JAK3 MAML3 FAS CD274 PAX3 SMARCB1 PRDM1 STAT5B CLU STAT3 ABCB1

Identifier: DOID:10811
Synonyms: malignant neoplasm of nasal cavities; malignant tumor of the nasal cavity
Parent terms: is a respiratory system cancer; is a nasal cavity disease; is a Sinonasal Neoplasms
Child terms with annotated genes: nasal type extranodal NK/T-cell lymphoma (9); nasal cavity carcinoma (4)
